NSC-353720
Homo sapiens, DGIdb

Targets (10):
- ALPG (alkaline phosphatase, germ cell): DTC
- ALPI (alkaline phosphatase, intestinal): DTC
- ALPL (alkaline phosphatase, biomineralization associated): DTC
- ATAD5 (ATPase family AAA domain containing 5): DTC
- BAZ2B (bromodomain adjacent to zinc finger domain 2B): DTC
- CBX1 (chromobox 1): DTC
- EHMT2 (euchromatic histone lysine methyltransferase 2): DTC
- KDM4A (lysine demethylase 4A): DTC
- POLB (DNA polymerase beta): DTC
- POLH (DNA polymerase eta): DTC
